Organism: Homo sapiens
Source: Enrichr library PFOCR Pathways 2023
Set type: genes read from a pathway figure of a published paper
Resource: https://pfocr.wikipathways.org/

Genes (21):
- GABBR1 (gamma-aminobutyric acid type B receptor subunit 1)
- CACNA1A (calcium voltage-gated channel subunit alpha1 A)
- CHRND (cholinergic receptor nicotinic delta subunit)
- ITPA (inosine triphosphatase)
- PLG (plasminogen)
- ADRA1A (adrenoceptor alpha 1A)
- CACNG2 (calcium voltage-gated channel auxiliary subunit gamma 2)
- CHRNB4 (cholinergic receptor nicotinic beta 4 subunit)
- KCNJ4 (potassium inwardly rectifying channel subfamily J member 4)
- RYR2 (ryanodine receptor 2)
- ASIC4 (acid sensing ion channel subunit family member 4)
- ASIC2 (acid sensing ion channel subunit 2)
- GRID2 (glutamate ionotropic receptor delta type subunit 2)
- EDNRB (endothelin receptor type B)
- CACNB2 (calcium voltage-gated channel auxiliary subunit beta 2)
- KCND3 (potassium voltage-gated channel subfamily D member 3)
- CHRNA3 (cholinergic receptor nicotinic alpha 3 subunit)
- TRPV1 (transient receptor potential cation channel subfamily V member 1)
- FSHR (follicle stimulating hormone receptor)
- SCN2B (sodium voltage-gated channel beta subunit 2)
- SCN2A (sodium voltage-gated channel alpha subunit 2)

Gene list: PMC6089967 F2
Study: PMC6089967
